Organism: Homo sapiens
Source: Harmonizome dataset DisGeNET Gene-Disease Associations
Set type: disease
Association: gene-disease associations curated from genetic association studies
Measurement: genetic association by data aggregation from genome-wide association and other genetic association studies

Genes (18):
CHRM3 CYP11A1 CYP11B1 DMRT3 GATA4 HSD3B2 MAP3K1 MKKS NR0B1 NR5A1 POR SOX9 SRD5A2 SRY VAMP7 WT1 WWOX ZFPM2

Gene list: Urogenital Sinus Anomaly
A rare birth defect in women where the urethra and vagina both open into a common channel. (Human Phenotype Ontology, HP_0100779)
Link: https://www.disgenet.org/browser/0/1/0/C4021972
